# tRNA adenosine(64)-2'-O-ribosylphosphate transferase activity

Organism: Aspergillus nidulans FGSC A4
Source: Gene Ontology annotations
Aspect: molecular function
Evidence codes: IEA electronic annotation

Catalysis of the transfer of a phosphoribosyl group from 5'-phosphoribosyl-1'-pyrophosphate to position 64 of initiator tRNA.

Genes annotated directly (1):
- ANIA_07709 (tRNA A64-2'-O-ribosylphosphate transferase): enables, IEA

Identifier: GO:0043399
Synonyms: initiator tRNA phosphoribosyl-transferase activity; tRNA A64-2'-O-ribosylphosphate transferase activity
Parent terms: is a pentosyltransferase activity; is a catalytic activity, acting on a tRNA
